Organism: Danio rerio
Source: Gene Ontology annotations
Aspect: molecular function
Evidence codes: IBA biological aspect of ancestor; IEA electronic annotation

Genes annotated directly (2):
- traf2b (Tnf receptor-associated factor 2b): enables, IEA; IBA
- traf1 (TNF receptor-associated factor 1): enables, IEA; IBA

Genes annotated directly: enables, IEA (11):
- cd40lg (CD40 ligand)
- lta (lymphotoxin alpha (TNF superfamily, member 1))
- si:ch211-158d24.4 (si:ch211-158d24.4)
- si:dkey-220k22.3 (si:dkey-220k22.3)
- tnfb
- tnfsf11 (TNF superfamily member 11)
- tnfsf13 (TNF superfamily member 13)
- tnfsf14b (TNF superfamily member 14b)
- traf2a (Tnf receptor-associated factor 2a)
- traf5 (Tnf receptor-associated factor 5)
- traf6 (TNF receptor-associated factor 6)

GO term: tumor necrosis factor receptor binding
Binding to a tumor necrosis factor receptor.
Identifier: GO:0005164
Synonyms: TNF receptor binding
Parent terms: is a tumor necrosis factor receptor superfamily binding
